Flap necrosis
Homo sapiens, DisGeNET, all sources

UMLS: C4075512
Class: Disease or Syndrome

Score below 0.1, mostly text-mined (12):
BCL2, AGER, BAX, CASR, CAT, FOXO3, HGF, IL10, S100A8, S100A9, CXCR4, SOSTDC1
